Gene set: PapD-like
Species: Homo sapiens
Database: Harmonizome dataset InterPro Predicted Protein Domain Annotations
Link: https://www.ebi.ac.uk/interpro/entry/IPR008962
Set type: protein domain
Association: protein-protein domain associations by sequence similarity to domain signatures
Measurement: association by computational motif search

Genes (7):
HYDIN MOSPD1 MOSPD2 MOSPD3 TMEM131 VAPA VAPB
